# Noonan syndrome SOS1

Organism: Homo sapiens
Source: Enrichr library Rare Diseases GeneRIF Gene Lists
Set type: genes associated with a disease
Resource: https://www.ncbi.nlm.nih.gov/gene/about-generif

Genes (15):
- BRAF (B-Raf proto-oncogene, serine/threonine kinase)
- HRAS (HRas proto-oncogene, GTPase)
- KRAS (KRas proto-oncogene, GTPase)
- LZTR1 (leucine zipper like post translational regulator 1)
- MAP2K1 (mitogen-activated protein kinase kinase 1)
- MAP2K2 (mitogen-activated protein kinase kinase 2)
- NRAS (NRAS proto-oncogene, GTPase)
- PTPN1 (protein tyrosine phosphatase non-receptor type 1)
- PTPN11 (protein tyrosine phosphatase non-receptor type 11)
- RAF1 (Raf-1 proto-oncogene, serine/threonine kinase)
- RIT1 (Ras like without CAAX 1)
- SHOC2 (SHOC2 leucine rich repeat scaffold protein)
- SOS1 (SOS Ras/Rac guanine nucleotide exchange factor 1)
- SOS2 (SOS Ras/Rho guanine nucleotide exchange factor 2)
- VPS28 (VPS28 subunit of ESCRT-I)
